KAINIC ACID
Homo sapiens, DGIdb

Targets (8):
- ALDH1A1 (aldehyde dehydrogenase 1 family member A1): DTC
- GRIK1 (glutamate ionotropic receptor kainate type subunit 1): agonist; GuideToPharmacology
- GRIK2 (glutamate ionotropic receptor kainate type subunit 2): agonist; GuideToPharmacology
- GRIK4 (glutamate ionotropic receptor kainate type subunit 4): agonist; GuideToPharmacology
- GRIK5 (glutamate ionotropic receptor kainate type subunit 5): agonist; GuideToPharmacology
- HPGD (15-hydroxyprostaglandin dehydrogenase): DTC
- KAT2A (lysine acetyltransferase 2A): DTC
- KDM4A (lysine demethylase 4A): DTC
